Organism: Homo sapiens
Source: Enrichr library GTEx Tissues V8 2023
Set type: genes expressed above or below average in a tissue or tissue sample
Resource: https://gtexportal.org/home/

Up-regulated or higher (100):
- AADAC (arylacetamide deacetylase)
- ABCB1 (ATP binding cassette subfamily B member 1)
- ABCF3 (ATP binding cassette subfamily F member 3)
- ADGRV1 (adhesion G protein-coupled receptor V1)
- AKAP7 (A-kinase anchoring protein 7)
- AKR1B1 (aldo-keto reductase family 1 member B)
- ALAD (aminolevulinate dehydratase)
- ALAS1 (5'-aminolevulinate synthase 1)
- AMHR2 (anti-Mullerian hormone receptor type 2)
- AOX1 (aldehyde oxidase 1)
- AQP11 (aquaporin 11)
- AS3MT (arsenite methyltransferase)
- ASB4 (ankyrin repeat and SOCS box containing 4)
- C2CD2 (C2 calcium dependent domain containing 2)
- CELA1 (chymotrypsin like elastase 1)
- CIMIP2B (ciliary microtubule inner protein 2B)
- CLRN1 (clarin 1)
- CREBL2 (cAMP responsive element binding protein like 2)
- CTNNAL1 (catenin alpha like 1)
- CTSA (cathepsin A)
- CYB561A3 (cytochrome b561 family member A3)
- CYB5B (cytochrome b5 type B)
- CYP11A1 (cytochrome P450 family 11 subfamily A member 1)
- CYP11B1 (cytochrome P450 family 11 subfamily B member 1)
- CYP17A1 (cytochrome P450 family 17 subfamily A member 1)
- CYP21A2 (cytochrome P450 family 21 subfamily A member 2)
- DDB1 (damage specific DNA binding protein 1)
- DEXI (Dexi homolog)
- DHCR24 (24-dehydrocholesterol reductase)
- DLK1 (delta like non-canonical Notch ligand 1)
- EPHX1 (epoxide hydrolase 1)
- FAM43B (family with sequence similarity 43 member B)
- FDX1 (ferredoxin 1)
- FDXR (ferredoxin reductase)
- GALM (galactose mutarotase)
- GNPTG (N-acetylglucosamine-1-phosphate transferase subunit gamma)
- GNS (glucosamine (N-acetyl)-6-sulfatase)
- GRAMD1B (GRAM domain containing 1B)
- GSTA1 (glutathione S-transferase alpha 1)
- GSTA3 (glutathione S-transferase alpha 3)
- GSTA4 (glutathione S-transferase alpha 4)
- GSTA5 (glutathione S-transferase alpha 5)
- HDHD3 (haloacid dehalogenase like hydrolase domain containing 3)
- HSD3B2 (hydroxy-delta-5-steroid dehydrogenase, 3 beta- and steroid delta-isomerase 2)
- HSPD1 (heat shock protein family D (Hsp60) member 1)
- HSPE1 (heat shock protein family E (Hsp10) member 1)
- IDH1 (isocitrate dehydrogenase (NADP(+)) 1)
- KCNJ5 (potassium inwardly rectifying channel subfamily J member 5)
- KCNK3 (potassium two pore domain channel subfamily K member 3)
- KCNN2 (potassium calcium-activated channel subfamily N member 2)
- KCNQ1 (potassium voltage-gated channel subfamily Q member 1)
- KLHDC8B (kelch domain containing 8B)
- KLHL4 (kelch like family member 4)
- LONP1 (lon peptidase 1, mitochondrial)
- LRRC61 (leucine rich repeat containing 61)
- MAP3K15 (mitogen-activated protein kinase kinase kinase 15)
- MAP3K5 (mitogen-activated protein kinase kinase kinase 5)
- MC2R (melanocortin 2 receptor)
- MCOLN3 (mucolipin TRP cation channel 3)
- MGARP (mitochondria localized glutamic acid rich protein)
- MRAP (melanocortin 2 receptor accessory protein)
- MYO7A (myosin VIIA)
- NR0B1 (nuclear receptor subfamily 0 group B member 1)
- NR5A1 (nuclear receptor subfamily 5 group A member 1)
- PAPSS2 (3'-phosphoadenosine 5'-phosphosulfate synthase 2)
- PEBP1 (phosphatidylethanolamine binding protein 1)
- PEX3 (peroxisomal biogenesis factor 3)
- PLBD2 (phospholipase B domain containing 2)
- PLEK2 (pleckstrin 2)
- PORCN (porcupine O-acyltransferase)
- PPIF (peptidylprolyl isomerase F)
- QPRT (quinolinate phosphoribosyltransferase)
- RARRES2 (retinoic acid receptor responder 2)
- RDX (radixin)
- RGN (regucalcin)
- RMDN2 (regulator of microtubule dynamics 2)
- SCAP (SREBF chaperone)
- SCARB1 (scavenger receptor class B member 1)
- SEMA6A (semaphorin 6A)
- SERPINA5 (serpin family A member 5)
- SLC16A9 (solute carrier family 16 member 9)
- SLC23A2 (solute carrier family 23 member 2)
- SLC40A1 (solute carrier family 40 member 1)
- SLC47A1 (solute carrier family 47 member 1)
- SLC8B1 (solute carrier family 8 member B1)
- SNTB1 (syntrophin beta 1)
- SOAT1 (sterol O-acyltransferase 1)
- SREBF1 (sterol regulatory element binding transcription factor 1)
- STAR (steroidogenic acute regulatory protein)
- TBC1D8B (TBC1 domain family member 8B)
- TBX3 (T-box transcription factor 3)
- TKFC (triokinase and FMN cyclase)
- TM7SF2 (transmembrane 7 superfamily member 2)
- TMEM138 (transmembrane protein 138)
- TMEM150C (transmembrane protein 150C)
- TRIM24 (tripartite motif containing 24)
- VWA5B2 (von Willebrand factor A domain containing 5B2)
- WHRN (whirlin)
- ZNF275 (zinc finger protein 275)
- ZNF280A (zinc finger protein 280A)

Gene set: Adrenal Gland Female 50-59
